SEPTIN9 (Homo sapiens): relations recorded in curated interaction databases

SEPTIN9 interacts with ACAP3 (BioGRID) [PMID 33961781]; ACTA1 (BioGRID) [PMID 35831314]; ACTC1 (BioGRID) [PMID 30890647]; ACTN4 (BioGRID) [PMID 30975701]; ACTR3B (BioGRID) [PMID 35271311]; ADARB1 (BioGRID) [PMID 32433965]; AGR2 (BioGRID) [PMID 30575818]; AHCY (BioGRID) [PMID 35831314]; ANLN (IntAct/BioGRID) [PMID 26496610, 31586073]; ANPEP (BioGRID) [PMID 30975701]; APP (BioGRID) [PMID 21832049]; ARMC5 (BioGRID) [PMID 35687106]; ATP5F1B (BioGRID) [PMID 35831314]; ATP6V1A (BioGRID) [PMID 35831314]; AURKA (IntAct/DIP) [PMID 24358021]; B3GAT2 (IntAct/BioGRID) [PMID 30021884]; BAP1 (BioGRID) [PMID 35446349]; BICD2 (BioGRID) [PMID 28718761]; BRCA1 (BioGRID) [PMID 26831064]; BTF3 (BioGRID) [PMID 33644029]; C1orf198 (BioGRID) [PMID 34079125]; C9orf78 (BioGRID) [PMID 35241646]; CALCOCO2 (BioGRID) [PMID 33545068]; CALM1 (BioGRID) [PMID 30975701]; CALM2 (BioGRID) [PMID 30975701].
SEPTIN9 interacts with CALM3 (BioGRID) [PMID 30975701]; CAP1 (BioGRID) [PMID 35831314]; CAV1 (BioGRID) [PMID 30975701]; CCNB2 (IntAct/DIP) [PMID 24358021]; CCNE2 (IntAct/DIP) [PMID 24358021]; CCNF (BioGRID) [PMID 36114006]; CD109 (BioGRID) [PMID 30975701]; CD274 (BioGRID) [PMID 36376293]; CD2AP (BioGRID) [PMID 35831314]; CD59 (BioGRID) [PMID 30975701]; CDC42 (BioGRID) [PMID 31871319]; CDC42BPA (BioGRID) [PMID 34079125]; CDC42EP4 (IntAct/BioGRID) [PMID 26186194, 28514442, 33961781, 34079125]; CDC5L (IntAct/BioGRID) [PMID 20467437]; CDH1 (BioGRID) [PMID 25468996]; CDK1 (IntAct/DIP) [PMID 24358021]; CDK2 (IntAct/DIP) [PMID 24358021]; CDK9 (BioGRID) [PMID 26209609]; CDKN1B (IntAct/DIP) [PMID 24358021]; CEP152 (BioGRID) [PMID 34079125]; CFH (BioGRID) [PMID 34943047]; CFTR (IntAct/BioGRID) [PMID 17110338, 36012204]; CIT (BioGRID) [PMID 31586073]; COPA (BioGRID) [PMID 22939629]; COPS5 (BioGRID) [PMID 31950832].
SEPTIN9 interacts with CPNE2 (BioGRID) [PMID 30975701]; CPVL (BioGRID) [PMID 35271311]; CTBP1 (IntAct) [PMID 31041561]; CUL3 (BioGRID) [PMID 35831314]; CUL4B (BioGRID) [PMID 35831314]; CYLD (BioGRID) [PMID 31067453, 31762063]; DCAF15 (BioGRID) [PMID 31452512]; DDA1 (IntAct/BioGRID) [PMID 20562859]; DDX17 (IntAct/DIP) [PMID 24358021]; DNAJA2 (BioGRID) [PMID 34079125]; DPYSL2 (BioGRID) [PMID 35831314]; DSG2 (BioGRID) [PMID 34079125]; DYNC1LI1 (BioGRID) [PMID 28718761]; DYRK1A (BioGRID) [PMID 30979931]; E2F4 (BioGRID) [PMID 35253629]; EED (BioGRID) [PMID 24457600]; EFTUD2 (BioGRID) [PMID 28515276]; EGFR (IntAct/BioGRID) [PMID 35384245]; ELOB (BioGRID) [PMID 35831314]; EPHB2 (IntAct/BioGRID) [PMID 35384245]; ESR2 (BioGRID) [PMID 29509190]; EXOC8 (BioGRID) [PMID 30975701]; EZH2 (BioGRID) [PMID 36517590]; EZR (BioGRID) [PMID 34079125]; FANCI (BioGRID) [PMID 30975701].
SEPTIN9 interacts with FERMT2 (BioGRID) [PMID 22939629]; FGD5 (BioGRID) [PMID 33762435]; FGFR1 (IntAct/BioGRID) [PMID 35384245]; FGFR4 (IntAct/BioGRID) [PMID 35384245]; FLNB (BioGRID) [PMID 22939629]; FLOT1 (BioGRID) [PMID 34079125]; FN1 (IntAct/BioGRID) [PMID 19738201]; GBF1 (BioGRID) [PMID 31519766]; GNAI3 (BioGRID) [PMID 30975701]; GNG12 (BioGRID) [PMID 30975701]; GOLPH3 (BioGRID) [PMID 35831314]; GOLPH3L (BioGRID) [PMID 35831314]; GORASP2 (BioGRID) [PMID 35831314]; GOT2 (BioGRID) [PMID 30975701]; GSK3B (BioGRID) [PMID 30711629]; HARS1 (BioGRID) [PMID 35831314]; HAUS1 (BioGRID) [PMID 23443559]; HDAC2 (BioGRID) [PMID 30737378]; HIF1A (IntAct/BioGRID) [PMID 16424018, 19251694, 23977378, 24067372]; HNRNPC (BioGRID) [PMID 35831314]; HNRNPD (IntAct/DIP/BioGRID) [PMID 15231747, 22939629, 24358021]; HNRNPL (BioGRID) [PMID 28611215]; HNRNPM (BioGRID) [PMID 35831314]; HNRNPR (BioGRID) [PMID 35831314]; HRAS (BioGRID) [PMID 30442766].
SEPTIN9 interacts with HSF2BP (IntAct/BioGRID) [PMID 32296183]; HSPA1A (BioGRID) [PMID 32687490]; HSPA1B (BioGRID) [PMID 32687490]; HSPA5 (IntAct/BioGRID) [PMID 26496610]; HSPA7 (BioGRID) [PMID 32687490]; HSPD1 (BioGRID) [PMID 22939629]; IARS1 (BioGRID) [PMID 35831314]; ICAM1 (BioGRID) [PMID 30975701]; ICE1 (BioGRID) [PMID 30975701]; IFT74 (BioGRID) [PMID 34079125]; IKBKG (IntAct/BioGRID) [PMID 20098747]; IKZF1 (BioGRID) [PMID 35583604]; IKZF3 (BioGRID) [PMID 35583604]; INPP4B (BioGRID) [PMID 35831314]; JPT1 (BioGRID) [PMID 22939629]; KANK2 (BioGRID) [PMID 34079125]; KCNK3 (IntAct) [PMID 36012204]; KIF14 (BioGRID) [PMID 31586073]; KPNA1 (BioGRID) [PMID 24067372]; KRAS (BioGRID) [PMID 30442766, 34079125]; LARP7 (BioGRID) [PMID 29845934]; LARS1 (BioGRID) [PMID 35831314]; LIMA1 (BioGRID) [PMID 30975701]; LINC00839 (BioGRID) [PMID 30631154]; LINC01554 (BioGRID) [PMID 30809309].
SEPTIN9 interacts with LIPI (BioGRID) [PMID 30975701]; LMO7 (BioGRID) [PMID 30975701, 34079125]; LRCH3 (BioGRID) [PMID 29467281]; LRRC3 (IntAct/BioGRID) [PMID 30021884]; LRRK2 (IntAct) [PMID 31046837]; LSM14A (BioGRID) [PMID 30975701]; LSM14B (BioGRID) [PMID 30975701]; LYN (BioGRID) [PMID 34079125]; MAPRE1 (BioGRID) [PMID 29162697, 34079125]; MAPT (IntAct) [PMID 26269332, 35063084]; MARCKS (BioGRID) [PMID 34079125]; MCL1 (IntAct/BioGRID) [PMID 30021884]; MOB3C (BioGRID) [PMID 37536630]; MPRIP (BioGRID) [PMID 30975701]; MRPL12 (IntAct/BioGRID) [PMID 28514442, 33961781]; MSH2 (BioGRID) [PMID 22939629]; MSN (BioGRID) [PMID 35831314]; MTDH (BioGRID) [PMID 30975701]; MYC (BioGRID) [PMID 29467282]; MYH10 (BioGRID) [PMID 30975701]; MYLK (BioGRID) [PMID 30975701]; MYO1B (BioGRID) [PMID 30975701]; MYO1C (BioGRID) [PMID 30975701]; MYO6 (BioGRID) [PMID 30975701]; NAA40 (BioGRID) [PMID 33916271].
SEPTIN9 interacts with NCL (BioGRID) [PMID 22939629]; NDUFV2 (BioGRID) [PMID 22939629]; NEDD4 (BioGRID) [PMID 19953087]; NIM1K (IntAct/BioGRID) [PMID 32707033]; NONO (IntAct/DIP) [PMID 24358021]; NRAS (BioGRID) [PMID 30442766]; NTRK1 (BioGRID) [PMID 25921289]; NUPR1 (BioGRID) [PMID 32780723]; OBSL1 (BioGRID) [PMID 24711643]; PABPC1 (BioGRID) [PMID 35831314]; PARP1 (BioGRID) [PMID 35013556]; PAWR (BioGRID) [PMID 35831314]; PCNT (BioGRID) [PMID 34079125]; PDHA1 (IntAct/BioGRID) [PMID 29128334]; PDIA3 (BioGRID) [PMID 35831314]; PELO (BioGRID) [PMID 34079125]; PEPD (BioGRID) [PMID 35831314]; PFN1 (BioGRID) [PMID 33596420]; PGR (IntAct) [PMID 33846359]; PIH1D1 (BioGRID) [PMID 28515276]; PIK3CB (IntAct/BioGRID) [PMID 30021884]; PIN1 (BioGRID) [PMID 23990466]; PINK1 (BioGRID) [PMID 31300519]; PLEKHA4 (BioGRID) [PMID 31091453]; PLK1 (BioGRID) [PMID 23990466].
SEPTIN9 interacts with PLS3 (BioGRID) [PMID 35831314]; PML (BioGRID) [PMID 34795231]; POC5 (IntAct) [PMID 30845169]; PPP1CB (BioGRID) [PMID 35831314]; PPP1R12A (BioGRID) [PMID 30975701]; PPP1R18 (BioGRID) [PMID 30975701]; PPP2R5D (BioGRID) [PMID 35831314]; PRKCA (BioGRID) [PMID 30975701]; PRKN (BioGRID) [PMID 35256949, 35509820, 35987950]; PRNP (BioGRID) [PMID 36543142]; PSMC4 (BioGRID) [PMID 34079125]; PSMD6 (BioGRID) [PMID 35831314]; PTBP3 (IntAct) [PMID 22575643]; PTPRF (BioGRID) [PMID 25458010]; RAF1 (BioGRID) [PMID 36244648]; RAI14 (BioGRID) [PMID 34079125]; RALBP1 (IntAct/BioGRID) [PMID 31980649]; RASA2 (BioGRID) [PMID 30975701]; RBM27 (BioGRID) [PMID 30975701]; RDX (BioGRID) [PMID 34079125]; RIDA (BioGRID) [PMID 22939629]; RMC1 (IntAct/BioGRID) [PMID 33144569]; RNF123 (BioGRID) [PMID 29676528]; RNF43 (BioGRID) [PMID 34702444]; RRAS (BioGRID) [PMID 30975701].
SEPTIN9 interacts with RRP1B (IntAct) [PMID 20926688]; SCML2 (IntAct/DIP) [PMID 24358021]; SCO2 (BioGRID) [PMID 22939629]; SCP2 (BioGRID) [PMID 22939629]; SEC22B (BioGRID) [PMID 22939629]; SEPTIN1 (IntAct/BioGRID) [PMID 26186194, 26871637, 28514442, 33961781]; SEPTIN10 (IntAct/BioGRID) [PMID 28514442, 33961781, 34079125]; SEPTIN11 (IntAct/BioGRID) [PMID 19145258, 22939629, 26344197, 30975701, 33961781, 34079125 and 2 more]; SEPTIN14 (IntAct/BioGRID) [PMID 17922164, 33961781]; SEPTIN2 (IntAct/BioGRID) [PMID 12388755, 19145258, 26344197, 28514442, 30975701, 33961781 and 3 more]; SEPTIN3 (IntAct/BioGRID) [PMID 26186194, 28514442, 33961781, 35271311]; SEPTIN5 (BioGRID) [PMID 35271311]; SEPTIN6 (IntAct/BioGRID) [PMID 12388755, 19145258, 21516116, 25416956, 26186194, 26871637 and 4 more]; SEPTIN7 (IntAct/BioGRID) [PMID 12388755, 19145258, 22939629, 26344197, 28514442, 30975701 and 4 more]; SEPTIN8 (BioGRID) [PMID 30975701, 35271311, 35831314]; SERPINH1 (BioGRID) [PMID 35831314]; SH3KBP1 (BioGRID) [PMID 19531213, 25472714]; SNAP23 (BioGRID) [PMID 30975701]; SNCA (BioGRID) [PMID 36634849]; SNW1 (IntAct/BioGRID) [PMID 20467437]; SPECC1 (BioGRID) [PMID 34079125]; SRRM2 (BioGRID) [PMID 16159877]; STAU1 (BioGRID) [PMID 36232890]; STING1 (BioGRID) [PMID 30975701]; STK11 (IntAct/BioGRID) [PMID 25640309].
SEPTIN9 interacts with SUCLG1 (BioGRID) [PMID 22939629]; SUCLG2 (BioGRID) [PMID 22939629]; SVIL (BioGRID) [PMID 22939629]; SYTL2 (BioGRID) [PMID 35831314]; TAOK3 (IntAct/BioGRID) [PMID 30021884]; TENT5C (BioGRID) [PMID 32963011]; TIMM44 (BioGRID) [PMID 22939629]; TIPARP (BioGRID) [PMID 35439318]; TMED9 (BioGRID) [PMID 22939629]; TNXB (BioGRID) [PMID 30975701]; TOR1AIP1 (BioGRID) [PMID 22939629]; TP53 (BioGRID) [PMID 32807901]; TPM3 (BioGRID) [PMID 22939629]; TRAF6 (IntAct) [PMID 17353931]; TRIM14 (BioGRID) [PMID 29053956]; TRIM28 (BioGRID) [PMID 29955894]; TRIM36 (BioGRID) [PMID 34079125]; TRIM67 (BioGRID) [PMID 36215168]; TRMT6 (BioGRID) [PMID 35831314]; U2AF2 (BioGRID) [PMID 26641092]; UBE2L6 (BioGRID) [PMID 27684187]; UBE2O (BioGRID) [PMID 36273042]; UBXN6 (BioGRID) [PMID 22337587]; UQCRFS1 (BioGRID) [PMID 22939629]; UQCRFS1P1 (BioGRID) [PMID 22939629].
SEPTIN9 interacts with USP3 (IntAct/DIP) [PMID 24358021]; VAMP2 (BioGRID) [PMID 22939629]; VAPB (BioGRID) [PMID 22939629]; VCP (BioGRID) [PMID 35562734]; VIM (BioGRID) [PMID 30975701]; VIRMA (BioGRID) [PMID 29507755]; VMA21 (BioGRID) [PMID 22939629]; WARS1 (BioGRID) [PMID 35831314]; WDR5 (BioGRID) [PMID 33022573]; XPO1 (BioGRID) [PMID 26673895, 35831314]; YBX1 (IntAct) [PMID 25497084]; ZNF106 (BioGRID) [PMID 30975701]; ZNF185 (BioGRID) [PMID 30975701]; ZNF598 (BioGRID) [PMID 28685749]; ZRANB1 (BioGRID) [PMID 35944360].
SEPTIN9 is in a complex with SEPTIN11 (CORUM) [PMID 15485874]; SEPTIN2 (CORUM) [PMID 15485874]; SEPTIN7 (CORUM) [PMID 15485874]; SEPTIN8 (CORUM) [PMID 15485874].